# Natural killer cell, Bronchial vessel

Organism: Homo sapiens
Source: CellMarker 2.0
Tissue: Bronchial vessel
Condition: normal

Marker genes (3):
- KLRD1 (killer cell lectin like receptor D1): experiment (PMID 33208946)
- NKG7 (natural killer cell granule protein 7): experiment (PMID 33208946)
- TYROBP (transmembrane immune signaling adaptor TYROBP): experiment (PMID 33208946)

Cell Ontology: CL:0000623
Papers: A molecular cell atlas of the human lung from single-cell RNA sequencing. Nature 2020 (PMID 33208946)
